microRNA set: minor groove of adenine-thymine-rich DNA binding (GO:0003680)
Species: Rattus norvegicus
Database: miEAA, GO Annotations indirect mature

microRNAs (1):
rno-let-7d-3p
